chemical compound accumulation: increased (phytosphingosine 1-phosphate(1-))
Saccharomyces cerevisiae S288C, Saccharomyces Genome Database phenotype annotations

Parent terms: is a chemical compound accumulation: increased

Genes whose perturbation gives this phenotype (1):
- NCR1 (sphingolipid transporter): null, classical genetics, levels 2.6-fold higher than wild-type in log phase PMID:24286211
